# FOXP2 (forkhead box P2)

Organism: Homo sapiens
Source: ChEA3 tissue library, lung
Content: genes co-expressed with the factor in samples of this tissue

Co-expressed genes (300):
CDKL1, ALG14, CICP27, IBA57, ZNF66, LGI1, LYPD4, SLC4A1, AMER3, GPLD1, SLC26A4, CTD-2062F14.2, SLC25A48, ZNF483, CFAP251, RNF150, CACNA1E, RPS2P45, CELF5, EMX2, ZNF285, BROX, SFI1, RND2, FAM76A,
ASGR1, PAK5, PPIAL4G, ARIH1, SYT12, GCM1, AC002429.5, ZNF284, PPIL6, OR8B5P, HTATSF1P1, ZNF414, AC074141.3, NOVA1, MDGA2, SPMIP5, DSTNP1, AC083899.1, MOBP, FAM110D, ZNF268, RP11-123C21.2, TRMT9B, ZNF320, CACNA1A,
TCEANC2, RPLP0P2, TCEANC, RP11-503N18.5, PCDHGB6, OPRK1, ATP8A2, RP11-350G24.2, TRIM72, KB-1980E6.2, LRRC4C, FOXB1, MYH7B, DPP6, FBXO48, RP11-324H7.1, SYCP3, ZNF333, SUZ12P1, PLAG1, ICA1L, NPFFR1, RP1-34L19.1, ARK2C, MAS1,
ZNF492, CNGB1, SLC30A7, ZNF891, GRIA4, GPR83, PPARA, RP5-928E24.4, USP27X, CCNDBP1, MSX1, CRPPA, RP11-628J14.1, IL1RAPL1, POM121L9P, CSF2RA, RPS3AP46, SIX3, NPAS3, KLLN, GAN, ANKS4B, ZNF286B, RHD, SPATA17,
CPEB1, ABC7-42418200C9.1, UBE3D, RP11-484L7.1, AFMID, AC091493.1, SCLY, BPNT1, SCRG1, UBTFL11, CRB1, TMEM41A, RIPPLY3, HS3ST3B1, GSTO2, ZNF969P, DAW1, ADPRHL1, AP3B2, SERAC1, SCUBE1, MTHFD2P1, TBR1, FUT2, NIFKP4,
TIPE1, SLITRK2, ADAMTS18, PCDHB1, FKBP9P1, INTS6, TTC39C, ZNF688, ZDHHC15, GPR35, TMPRSS11B, PEAK3, SKIDA1, ZNF578, KXD1, ADRB1, EBF1, PCBD2, AC000367.1, RP1-296G17.3, KCNMB1, MOGAT3, AC008686.1, BCL10, STAR,
CORIN, KCTD16, STK31, HINT3, CCNC, PGBD4, TLCD2, NAALADL2, BAG4, FGF12, SLC17A8, SALL4, AC004386.4, DNAJB5P1, CRX, ARHGAP28, CNR2, IFNL3P1, RSRC1, MAPKBP1, GXYLT2, SULT1A1, CELF4, MMS22L, SRGAP2B,
ZSWIM1, RASA4B, AICDA, PPM1N, EFR3B, DLX6, PDZD7, C2orf68, GPALPP1, MEIOC, CCDC170, RP11-638L3.4, SLC16A10, XKR4, GARNL3, MS4A10, RSKR, TAF8, ARHGEF9, MIR9-1HG, FANCD2, GDPGP1, EXOSC6, PCNX2, FBXL17,
NKAP, USF1, HNRNPA1P54, DNAL1, IL5RA, XPNPEP3, RP5-994D16.11, FEM1A, GPATCH2, GPR157, CDH4, LMO3, SLC15A1, VPS53, SLC25A45, LRRC37A, LILRA5, CADPS, ATXN3, SSH1, RP3-455H14.1, CTD-2299E8.1, SHISA9, NAALAD2, LRRC2,
SLITRK1, KIN, SENP2, METTL16, STXBP4, SLC36A2, PCSK6, ENPP1, RBFOX3, DPF3, KLHL30, RP11-703I16.3, SOX5, CECR2, LLNLF-187D8.1, ST8SIA1, DAAM1, ADNP, ZNF546, ACVR2A, DCAKD, ZNF527, HAUS2, PRCP, ZNG1E,
ZNF570, JAKMIP2, SLC2A4, SCN2B, SLC25A16, ARID3A, ZNF652, PRKN, HMGN1P14, DR1, RREB1, PXYLP1, ZNF19, DNASE1, RP11-111M22.2, GPM6B, ACVR2B, MARVELD3, HNRNPA1P40, RP11-329N22.2, FIS1, CEP43, ASPA, ZNF280B, TEDDM1,
RP11-334E6.2, OR8B7P, PLD5, FAR2P1, ZNF557, GDF7, ANKS1B, COL19A1, NR6A1, PIK3C3, NOS1AP, UNC13C, FPGT-TNNI3K, NKX3-1, SLC29A4, PDE11A, NEK5, DCLRE1C, ACSF3, C3orf70, AFF2, ROR1, AP1M1, KLF15, CTC-479C5.12
